Disease: Hereditary steroid-resistant nephrotic syndrome
Species: Homo sapiens
Database: Orphanet rare diseases and associated genes
Description: A rare, hereditary nephrotic syndrome characterized by proteinuria, hypoalbuminemia, edema, and hyperlipidemia, with an absence of response to an initial trial of corticosteroids (i.e. steroid-resistant nephrotic syndrome; SRNS) and a generally complicated course.
Identifier: ORPHA:656
Parent terms: is a Genetic nephrotic syndrome

Associated genes (34):
- ACTN4 (actinin alpha 4): disease-causing germline mutation(s), PMID:10700177
- ANKFY1 (ankyrin repeat and FYVE domain containing 1): disease-causing germline mutation(s), PMID:29959197
- ANLN (anillin, actin binding protein): disease-causing germline mutation(s), PMID:24676636
- APOL1 (apolipoprotein L1): major susceptibility factor, (not yet assessed) PMID:20668430 PMID:26901816
- ARHGAP24 (Rho GTPase activating protein 24): disease-causing germline mutation(s) (loss of function), PMID:21911940
- ARHGDIA (Rho GDP dissociation inhibitor alpha): disease-causing germline mutation(s) (loss of function), PMID:23434736
- AVIL (advillin): disease-causing germline mutation(s), PMID:29058690
- CD2AP (CD2 associated protein): disease-causing germline mutation(s), PMID:17713465
- COL4A3 (collagen type IV alpha 3 chain): modifying germline mutation, PMID:25407002
- COQ8B (coenzyme Q8B): disease-causing germline mutation(s) (loss of function), PMID:24270420
- CRB2 (crumbs cell polarity complex component 2): disease-causing germline mutation(s) (loss of function), PMID:25557779
- DAAM2 (dishevelled associated activator of morphogenesis 2): disease-causing germline mutation(s), PMID:33232676
- EMP2 (epithelial membrane protein 2): disease-causing germline mutation(s) (loss of function), PMID:24814193
- GAPVD1 (GTPase activating protein and VPS9 domains 1): disease-causing germline mutation(s), PMID:29959197
- INF2 (inverted formin 2): disease-causing germline mutation(s), PMID:20023659
- KANK2 (KN motif and ankyrin repeat domains 2): disease-causing germline mutation(s), PMID:25961457
- LAMA5 (laminin subunit alpha 5): disease-causing germline mutation(s), PMID:29534211
- MAGI2 (membrane associated guanylate kinase, WW and PDZ domain containing 2): disease-causing germline mutation(s)
- MYO1E (myosin IE): disease-causing germline mutation(s), PMID:21756023
- NPHS1 (NPHS1 adhesion molecule, nephrin): disease-causing germline mutation(s), PMID:11854170 PMID:19812541 PMID:18614772
- NPHS2 (NPHS2 stomatin family member, podocin): disease-causing germline mutation(s), PMID:11805166
- NUP107 (nucleoporin 107): disease-causing germline mutation(s), PMID:26411495
- NUP133 (nucleoporin 133): disease-causing germline mutation(s), PMID:30179222
- NUP160 (nucleoporin 160): disease-causing germline mutation(s), PMID:30179222
- NUP205 (nucleoporin 205): disease-causing germline mutation(s), PMID:26878725
- NUP37 (nucleoporin 37): disease-causing germline mutation(s), PMID:30179222
- NUP85 (nucleoporin 85): disease-causing germline mutation(s), PMID:30179222
- NUP93 (nucleoporin 93): disease-causing germline mutation(s) (loss of function), PMID:26878725
- PAX2 (paired box 2): disease-causing germline mutation(s) (loss of function), PMID:24676634
- PLCE1 (phospholipase C epsilon 1): disease-causing germline mutation(s), PMID:20591883
- PTPRO (protein tyrosine phosphatase receptor type O): disease-causing germline mutation(s), PMID:21722858
- TBC1D8B (TBC1 domain family member 8B): disease-causing germline mutation(s) (loss of function), PMID:30661770
- TRPC6 (transient receptor potential cation channel subfamily C member 6): disease-causing germline mutation(s) (gain of function), PMID:15879175 PMID:15924139
- WT1 (WT1 transcription factor): disease-causing germline mutation(s), PMID:20150449
